Organism: Homo sapiens
Source: Harmonizome
Gene-trait associations curated from genetic association studies

TSLP, SHROOM3, STAT6, ERICH5, SNTB1, DSG1 (Esophagitis)
GAS2, ADGRF5, SORCS2, PKP1, CNTLN, PLXDC2 (Heart Diseases)
AGBL1, CD53, CRACR2A, FREM2, MCPH1, TTC7B (Cytomegalovirus Vaccines; disease cluster belonging to disease group infection (Genetic Association Database))
HERC2, TYR, IRF4, NPLOC4, SLC45A2, TTC3 (Eye Color; Color of the iris. (Experimental Factor Ontology, EFO_0003949))
FHIT, ADAMTS20, DACH1, ADIPOR2, NELL1, ZNF521 (Anticonvulsants)
ANKLE1, TIPARP, SKAP1, BABAM1 (Ovarian Neoplasms)
VKORC1, CYP2C9, STX4, CYP4F2, CACNA1C, CDHR3 (Warfarin; A hydroxycoumarin that is 4-hydroxycoumarin which is substituted at position 3 by a 1-phenyl-3-oxo-1-butyl group. (Chemical Entities of Biological Interest Ontology, CHEBI_10033))
STAT4, PSORS1C1, PSORS1C2, TNIP1, TNPO3, CD247 (Sclerosis)
XXYLT1, EIF4E2, CMKLR1, PIEZO2, DSCAM, LAMA1 (Carcinoma, Non-Small-Cell Lung)
KITLG, DMRT1, TERT, BAK1, UCK2 (Testicular Neoplasms)
FCER1A, GPC5, CADM3, CCDC88A, HIBCH, RIPK2 (Monocyte Chemoattractant Protein-1; disease cluster belonging to disease group immune (Genetic Association Database))
HLA-DPA1, HLA-DPB1, HLA-DQB2 (Hepatitis B, Chronic)
FUT2, MS4A3, FUT6, CLYBL, CUBN, TCN1 (Vitamin B 12; disease cluster belonging to disease group metabolic (Genetic Association Database))
THADA, KLHL26, CRLF1, BMP6, FHIT, GRM7 (Cleft Lip)
ANKS1B, DRD2, GPR137B, CHST8, ADGRL3, ITSN2 (Memory, Short-Term; Remembrance of information for a few seconds to hours. (Experimental Factor Ontology, EFO_0004335))
TACC3, PSCA, SLC14A1, UGT1A8, UGT1A10, CLPTM1L (Urinary Bladder Neoplasms)
COL4A1, PHF8, MYO18B, NPAS3, ERC2, PTPRN2 (Mental Disorders)
IFT88 (Depressive Disorder; A condition characterized by pervasive dysphoric mood, loss of interests, and inability to experience pleasure. (Human Phenotype Ontology, HP_0000716))
OVOL1, KIF3A, DDX39B, NCF4 (Dermatitis, Atopic)
PAX3, TIMMDC1, JMJD1C, REEP3 (Face)
TRPM8, LRP1, PRDM16 (Migraine Disorders)
ARHGEF28, NME7, PROCR, ABO, LRP4, CSTPP1 (fibrin fragment D [Supplementary Concept]; trait belonging to MESH category other (Database of Genotypes and Phenotypes))
KCNS3, NBEA, SORCS2, IRS1, USP10, CCNA2 (Luteinizing Hormone; disease cluster belonging to disease group reproduction (Genetic Association Database))
TERT, CDKN2B-AS1, RTEL1, PHLDB1, EGFR (Glioma; A cell type cancer that has_material_basis_in glial cells and is located_in brain or located_in spine. (Human Disease Ontology, DOID_3070))

Collection: dbGAP Gene-Trait Associations
